Organism: Homo sapiens
Source: miEAA, miRWalk GO mature

microRNAs (28):
- hsa-let-7e-5p
- hsa-let-7g-5p
- hsa-miR-101-3p
- hsa-miR-106b-5p
- hsa-miR-122-5p
- hsa-miR-130b-3p
- hsa-miR-148b-3p
- hsa-miR-17-5p
- hsa-miR-186-5p
- hsa-miR-1914-3p
- hsa-miR-192-5p
- hsa-miR-215-5p
- hsa-miR-23b-3p
- hsa-miR-26a-2-3p
- hsa-miR-26a-5p
- hsa-miR-30a-5p
- hsa-miR-324-3p
- hsa-miR-335-5p
- hsa-miR-33a-5p
- hsa-miR-34a-5p
- hsa-miR-361-5p
- hsa-miR-484
- hsa-miR-548b-3p
- hsa-miR-615-3p
- hsa-miR-877-3p
- hsa-miR-92a-3p
- hsa-miR-93-5p
- hsa-miR-98-5p

microRNA set: GO0008157 protein phosphatase 1 binding
